Compounds and their targets, DGIdb
Organism: Homo sapiens
Each line gives the genes, then the name.

AVPR1A (TEND, TTD, TdgClinicalTrial) -> FELYPRESSIN
AVPR1A (TTD) -> VA-111913
AVPR1A (TTD) -> SRX-251
AVPR1A (TTD) -> Tetra-azabenzo[e]azulene derivative 2
AVPR1A (TTD) -> PMID25776143-Compound-3
AVPR1A (TTD) -> Tetra-azabenzo[e]azulene derivative 1
AVPR1A (TTD) -> NOX-F37
AVPR1A (TTD) -> PMID25776143-Compound-1
AVPR1A (TTD) -> SRX-246
AVPR1A (TTD) -> PMID25776143-Compound-2
AVPR1A (TTD) -> PMID25776143-Compound-4
AVPR1A (TTD) -> PMID25776143-Compound-7
AVPR1A (TTD) -> PMID25776143-Compound-8
AVPR1A (TdgClinicalTrial); AVPR1B (TdgClinicalTrial); AVPR2 (TdgClinicalTrial) -> VA111913
AVPR1A (agonist; ChEMBL); AVPR1B (agonist; ChEMBL); AVPR2 (agonist; ChEMBL) -> VASOPRESSIN TANNATE
AVPR1A (agonist; ChEMBL); AVPR1B (agonist; ChEMBL); AVPR2 (agonist; ChEMBL) -> ARGIPRESSIN TANNATE
AVPR1A (agonist; ChEMBL, GuideToPharmacology, TTD) -> SELEPRESSIN
AVPR1A (agonist; GuideToPharmacology) -> F180
AVPR1A (agonist; GuideToPharmacology); AVPR1B (agonist; GuideToPharmacology); AVPR2 (agonist; GuideToPharmacology) -> DVDAVP
AVPR1A (agonist; GuideToPharmacology); AVPR2 (agonist; GuideToPharmacology); AVPR1B (agonist; GuideToPharmacology) -> LVP
AVPR1A (agonist; GuideToPharmacology); AVPR2 (agonist; GuideToPharmacology); AVPR1B (agonist; GuideToPharmacology) -> [VAL4]AVP
AVPR1A (inhibitor; ChEMBL) -> SRX251
AVPR1A (inhibitor; ChEMBL); AVPR2 (inhibitor; ChEMBL) -> CONIVAPTAN HYDROCHLORIDE
AVPR1A (inhibitor; ChEMBL, GuideToPharmacology) -> SRX246
AVPR1A (inhibitor; GuideToPharmacology) -> [125I]OH-LVA
AVPR1A (inhibitor; GuideToPharmacology) -> [3H]D(CH2)5[TYR(ME)2]AVP
AVPR1A (inhibitor; GuideToPharmacology) -> D(CH2)5[TYR(ME)2,ARG8]VP
AVPR1A (inhibitor; GuideToPharmacology) -> [125I]3-N3-PHPA-LVA
AVPR1A (inhibitor; GuideToPharmacology) -> 3-N3-PHPA-LVA
AVPR1A (inhibitor; GuideToPharmacology); AVPR1B (inhibitor; GuideToPharmacology); AVPR2 (inhibitor; GuideToPharmacology) -> D(CH2)5[D-ILE2,ILE4,ALA-NH29]AVP
AVPR1A (inhibitor; GuideToPharmacology); AVPR1B (inhibitor; GuideToPharmacology); AVPR2 (inhibitor; GuideToPharmacology) -> [PHAA1,D-TYR(ME)2,ARG6,TYR-NH29]AVP
AVPR1A (inhibitor; GuideToPharmacology); AVPR1B (inhibitor; GuideToPharmacology); AVPR2 (inhibitor; GuideToPharmacology) -> [TBAA1,D-TYR(ET)2,VAL4,LYS6,ARG-NH28,DES-GLY9]AVP
AVPR1A (inhibitor; GuideToPharmacology); AVPR1B (inhibitor; GuideToPharmacology); AVPR2 (inhibitor; GuideToPharmacology) -> [PHAA1,D-TYR(ET)2,LYS6,DES-GLY9]AVP
AVPR1A (inhibitor; GuideToPharmacology); AVPR2 (inhibitor; GuideToPharmacology); AVPR1B (inhibitor; GuideToPharmacology) -> D(CH2)5[TYR(ET)2,VAL4,DES-GLY9]AVP
AVPR1A (inhibitor; GuideToPharmacology); OXTR (inhibitor; GuideToPharmacology) -> SSR126768A
AVPR1A (inhibitor; GuideToPharmacology); OXTR (inhibitor; GuideToPharmacology) -> LS-192629
AVPR1A (inhibitor; GuideToPharmacology, TEND, TTD, TdgClinicalTrial); AVPR2 (inhibitor; GuideToPharmacology, TEND, TTD, TdgClinicalTrial) -> CONIVAPTAN
AVPR1A (inhibitor; GuideToPharmacology, TTD); AVPR1B (inhibitor; GuideToPharmacology, TTD); AVPR2 (inhibitor; ChEMBL, GuideToPharmacology, TTD) -> MOZAVAPTAN
AVPR1B (TTD) -> ABT-436
AVPR1B (agonist; GuideToPharmacology) -> D[LEU4]LVP
